Disease: Methylmalonic acidemia
Species: Homo sapiens
Database: Comparative Toxicogenomics Database
Identifier: MESH:C537358

Marker or mechanism genes (10):
- GPD2 (glycerol-3-phosphate dehydrogenase 2): PMID 16823967
- CRABP2 (cellular retinoic acid binding protein 2): PMID 16823967
- CAVIN1 (caveolae associated protein 1): PMID 16823967
- CYCS (cytochrome c, somatic): PMID 16823967
- SEPTIN2 (septin 2): PMID 16823967
- MMUT (methylmalonyl-CoA mutase): PMID 16823967
- SUCLG2 (succinate-CoA ligase GDP-forming subunit beta): PMID 16823967
- SEPTIN11 (septin 11): PMID 16823967
- ACSF3 (acyl-CoA synthetase family member 3): PMID 21841779
- SOD2 (superoxide dismutase 2): PMID 16823967
